GO0046935 1 phosphatidylinositol 3 kinase regulator activity
Mus musculus, miEAA, miRWalk GO mature

microRNAs (9):
- mmu-miR-124-3p
- mmu-miR-15a-5p
- mmu-miR-19b-3p
- mmu-miR-223-3p
- mmu-miR-26a-5p
- mmu-miR-297a-5p
- mmu-mir-29a
- mmu-miR-340-5p
- mmu-miR-425-5p
